GO term: estrogen 2-hydroxylase activity
Species: Canis lupus familiaris
Database: Gene Ontology annotations
Description: Catalysis of the reaction: estrogen + reduced [NADPH--hemoprotein reductase] + O2 = 2-hydroxyestrogen + H+ + H2O + oxidized [NADPH--hemoprotein reductase].
Identifier: GO:0101021
Synonyms: oestrogen 2-hydroxylase activity
Parent terms: is a steroid hydroxylase activity; is a oxidoreductase activity, acting on paired donors, with incorporation or reduction of molecular oxygen, reduced flavin or flavoprotein as one donor, and incorporation of one atom of oxygen
Aspect: molecular function
Evidence codes: IEA electronic annotation; ISS sequence or structural similarity

Genes annotated directly (3):
- CYP19A1 (cytochrome P450 family 19 subfamily A member 1): enables, ISS; IEA
- CYP1A1 (cytochrome P450 family 1 subfamily A member 1): enables, IEA; ISS
- CYP1A2 (cytochrome P450 family 1 subfamily A member 2): enables, IEA; ISS
